Organism: Homo sapiens
Source: Enrichr library Jensen COMPARTMENTS
Set type: proteins located in a subcellular compartment
Resource: http://compartments.jensenlab.org/

Genes (20):
- ANXA2 (annexin A2)
- SOCS1 (suppressor of cytokine signaling 1)
- CALU (calumenin)
- AKR1B1 (aldo-keto reductase family 1 member B)
- MSN (moesin)
- DAB2 (DAB adaptor protein 2)
- WDTC1 (WD and tetratricopeptide repeats 1)
- ARPC1A (actin related protein 2/3 complex subunit 1A)
- ATOH1 (atonal bHLH transcription factor 1)
- KRT18 (keratin 18)
- PI3 (peptidase inhibitor 3)
- EPB41 (erythrocyte membrane protein band 4.1)
- ITK (IL2 inducible T cell kinase)
- PRR16 (proline rich 16)
- FEN1 (flap structure-specific endonuclease 1)
- CALB2 (calbindin 2)
- GFAP (glial fibrillary acidic protein)
- EZR (ezrin)
- MYO7B (myosin VIIB)
- RDX (radixin)

Gene set: Myosin VII complex
